RECOMBINANT CHEMOKINE
Homo sapiens, Harmonizome dataset DGIdb Drug Targets 2026

Link: https://dgidb.org/results?searchType=drug&searchTerms=RECOMBINANT CHEMOKINE
Set type: drug
Association: protein-drug associations by data aggregation and curation
Measurement: association by data aggregation

Genes (12):
CHI3L1, CCL21, CCL22, CCL14, CXCR5, CEACAM1, TNFRSF8, ITGAL, CXCR4, RET, PIK3CB, PIK3CG
